GO term: cyclic pyranopterin monophosphate synthase activity
Species: Rattus norvegicus
Database: Gene Ontology annotations
Description: Catalysis of the reaction: (8S)-3',8-cyclo-7,8-dihydroguanosine 5'-triphosphate = cyclic pyranopterin phosphate + diphosphate.
Identifier: GO:0061799
Parent terms: is a phosphorus-oxygen lyase activity
Aspect: molecular function
Evidence codes: IBA biological aspect of ancestor; IEA electronic annotation; ISO sequence orthology

Genes annotated directly (1):
- Mocs1 (molybdenum cofactor synthesis 1): enables, IEA; IBA; ISO
